Organism: Mus musculus
Source: MSigDB 2026.2.Mm, Mammalian Phenotype Ontology

Members (41):
Atp11a Bmp7 Ccn2 Col11a1 Crim1 Dlx5 Dlx6 Dph1 Ece1 Edn1 Ednra Egfr Fgf9 Flvcr1 Foxc1 Foxc2 Foxi3 Fuz Gas2l2 Gata3 Gsc Hapln1 Hoxa2 Impa1 Mmp14
Morc2a Otx2 Pitx1 Pitx2 Pkd1 Prdm16 Prrx1 Psph Ror2 Rspo2 Sh3pxd2a Six1 Smad2 Sox9 Tmem107 Zeb1

Gene list: MP_ABNORMAL_MECKEL_S_CARTILAGE_MORPHOLOGY
any structural anomaly of this cartilage bar in the mandibular arch that forms a temporary supporting structure in the embryonic mandible; gives rise to middle ear bones and sphenomandibular and anterior malleolar ligaments
Exact source: MP:0005587
